# extraskeletal mesenchymal chondrosarcoma

Organism: Homo sapiens
Source: Harmonizome dataset DISEASES Text-mining Gene-Disease Association Evidence Scores
Set type: disease
Association: gene-disease associations from automated text-mining of biomedical literature
Measurement: association by text-mining

Genes (7):
- SSX1 (SSX family member 1)
- SS18 (SS18 subunit of BAF chromatin remodeling complex)
- AGO2 (argonaute RISC catalytic component 2)
- CYP1A2 (cytochrome P450 family 1 subfamily A member 2)
- FASN (fatty acid synthase)
- MKI67 (marker of proliferation Ki-67)
- ENO2 (enolase 2)
